# Echovirus E21 VP1

Organism: Homo sapiens
Source: Enrichr library Virus-Host PPI P-HIPSTer 2020
Set type: human proteins that interact, or are predicted to interact, with a virus or viral protein
Resource: http://phipster.org/

Genes (47):
YWHAQ STAT1 SELP PFAS SRC ELAVL1 FBLN7 UBC CFHR1 BAG3 LILRB1 CD8A YWHAZ EP300 VCAM1 ARHGEF4 SUMO2 GRB2 YWHAH CD46 CSNK2A2 GSK3B SUSD4 CSMD2 CSNK2A1
ICAM1 FN1 STAT3 EZR CDK2 CSMD1 TRIB3 YWHAB NOTCH1 TAPBP SRPK2 CTNNB1 YWHAE TP53 VARS1 CFHR2 NPM1 ATM SFN YWHAG SVEP1 BRCA1
